Organism: Homo sapiens
Source: miEAA, NPInter mature

microRNAs (28):
hsa-miR-1251-5p, hsa-miR-130a-3p, hsa-miR-135a-5p, hsa-miR-135b-3p, hsa-miR-146a-3p, hsa-miR-146b-3p, hsa-miR-15b-3p, hsa-miR-186-3p, hsa-miR-1914-3p, hsa-miR-192-3p, hsa-miR-19a-3p, hsa-miR-19b-1-5p, hsa-miR-19b-2-5p, hsa-miR-2117, hsa-miR-221-3p, hsa-miR-23a-3p, hsa-miR-23b-3p, hsa-miR-3074-3p, hsa-miR-3119, hsa-miR-3133, hsa-miR-382-3p, hsa-miR-4314, hsa-miR-505-3p, hsa-miR-545-3p, hsa-miR-561-3p,
hsa-miR-582-3p, hsa-miR-595, hsa-miR-635

microRNA set: ZNF138
